Pathway: Tyrosinemia Type 3 (TYRO3)
Species: Rattus norvegicus
Database: PathWhiz, Enrichment Map gene sets
Identifier: PW000121
Note: members projected from human orthologs

Genes (9):
Fah, Farsa, Farsb, Got1, Hgd, Hpd, Pah, Tat, Yars1
